Organism: Escherichia coli K-12
Source: Gene Ontology annotations
Aspect: molecular function
Evidence codes: IBA biological aspect of ancestor; IDA direct assay; IEA electronic annotation

Genes annotated directly (1):
- wecE (dTDP-4-dehydro-6-deoxy-D-glucose transaminase): enables, IDA PMID:15271350; IEA; IBA

GO term: dTDP-4-amino-4,6-dideoxygalactose:2-oxoglutarate transaminase activity
Catalysis of the reaction: dTDP-4-amino-4,6-dideoxy-alpha-D-galactose + 2-oxoglutarate = dTDP-4-dehydro-6-deoxy-alpha-D-glucose + L-glutamate.
Identifier: GO:0019180
Synonyms: dTDP-4-amino-4,6-dideoxygalactose transaminase activity; dTDP-fucosamine aminotransferase activity
Parent terms: is a transaminase activity
